HBQ1 (Homo sapiens): relations recorded in curated interaction databases

HBQ1 interacts with AHCYL1 (IntAct/BioGRID) [PMID 32296183]; AMY1A (BioGRID) [PMID 33961781]; AMY1B (BioGRID) [PMID 33961781]; AMY1C (BioGRID) [PMID 33961781]; BPIFA2 (BioGRID) [PMID 33961781]; C6orf58 (BioGRID) [PMID 33961781]; CA6 (BioGRID) [PMID 33961781]; CST1 (BioGRID) [PMID 33961781]; CST2 (BioGRID) [PMID 33961781]; CST4 (BioGRID) [PMID 33961781]; CST5 (BioGRID) [PMID 33961781]; FASN (BioGRID) [PMID 33961781]; HBA1 (IntAct/BioGRID) [PMID 32296183]; HBA2 (IntAct/BioGRID) [PMID 32296183]; HBB (IntAct/BioGRID) [PMID 32296183]; HBD (IntAct/BioGRID) [PMID 25416956, 32296183]; HBE1 (IntAct/BioGRID) [PMID 32296183]; HBG2 (IntAct/BioGRID) [PMID 32296183]; HBZ (IntAct/BioGRID) [PMID 32296183]; HID1 (BioGRID) [PMID 33961781]; HNF4A (BIND) [PMID 14988562]; IGLL5 (BioGRID) [PMID 33961781]; JCHAIN (BioGRID) [PMID 33961781]; MUC7 (BioGRID) [PMID 33961781]; NIF3L1 (BioGRID) [PMID 33961781].
HBQ1 interacts with NTAQ1 (IntAct/BioGRID) [PMID 32296183]; PIGR (BioGRID) [PMID 33961781]; PPIB (BioGRID) [PMID 33961781]; RFESD (IntAct/BioGRID) [PMID 25416956, 31515488, 32296183]; ZG16B (BioGRID) [PMID 33961781].